GOBP_POSITIVE_REGULATION_OF_PHOSPHATIDYLINOSITOL_3_KINASE_PROTEIN_KINASE_B_SIGNAL_TRANSDUCTION
Homo sapiens, MSigDB 2026.2.Hs, GO biological process

positive regulation of phosphatidylinositol 3-kinase/protein kinase B signal transduction

Exact source: GO:0051897

Members (192):
MIR199A1, IL18, FN1, CPNE1, RASD2, VAV1, IL1B, NTS, IGF1, FPR2, FLT3, GATA3, TEK, ARFGEF1, IRS2, FLT1, HBEGF, F2RL1, TSPYL5, BAG4, KDR, GCNT2, PARK7, PRKCA, IGF2,
P2RX4, IL1R1, C1QBP, GAS6, PDGFC, PDGFA, PTK2B, PRR5, RELN, DDR1, GPER1, NEDD4, ERFE, RET, ADRA2B, ARRB2, BTBD10, THPO, LIN28A, GDF15, PLXNB1, PTPN6, VEGFA, INSR, MIR126,
AKR1C3, PDPK1, PRR5L, ENG, ADORA1, MFHAS1, NTRK3, P2RY12, IL26, NOX4, FGFR1, IGF1R, MTDH, HCST, EPHA8, LARGE1, PTPRJ, CALCR, PROS1, AMBRA1, MTOR, FYN, GH1, CX3CL1, SEMA3E,
OSBPL8, SIRT1, CCR7, CASS4, DDR2, MIR29A, OSM, VEGFB, MIR138-1, FGF2, EFNA5, SLC9D1, JAK2, AKR1C2, FSHR, THBS1, NKX3-1, EGF, SELP, HIP1, MST1R, TXN, LAMA1, PTK2, PDGFB,
CBL, MYOC, INS, PECAM1, ITGB1BP1, CCL3, TCF7L2, MAZ, VAV3, CSF1R, EXTL3, WNT5A, HPSE, CHI3L1, ADRA2A, ADTRP, TGFB1, ERBB3, KIT, SEMA5A, PDGFD, F2R, PTPN11, CSF3, XBP1,
CCL5, MYORG, GRM2, PINK1, RICTOR, GAB1, SEMA4D, CCL21, TGFB2, STOX1, TYRO3, CCDC88A, MIR21, AGT, RTN4, DCN, DAG1, TGFBR1, FGR, UNC5B, NTRK1, NTF3, FAM110C, TNF, AKT1,
VAV2, PDGFRB, RAMP3, PDGFRA, ANGPT1, FGFR3, SPRY2, MYDGF, ADRA2C, HNF1A, PIK3R5, LTK, GFRAL, MIR675, HAX1, SRC, IRS1, IAPP, TREM2, APP, PIK3AP1, RYK, PHB1, FERMT2, CX3CR1,
NRXN1, NTRK2, LEP, HGF, ITGB1, CCL19, CD19, BECN1, PIK3CA, HCLS1, NGF, AXL, PRKD1, PIK3CG, WNT16, ADAM8, EGFR
